ubiquitin-dependent endocytosis
Canis lupus familiaris, Gene Ontology annotations

Endocytosis of a protein that requires the substrate to be modified by ubiquitination. Several plasma membrane proteins, including cell surface permeases and some receptors, are targeted for internalization by endocytosis, and are thereafter delivered to the vacuole or lysosome, where they are degraded.

Identifier: GO:0070086
Synonyms: ubiquitin-mediated endocytosis
Parent terms: is a endocytosis; is a protein transport; is a protein localization to organelle; is a establishment of protein localization to organelle
Aspect: biological process
Evidence codes: IBA biological aspect of ancestor; IEA electronic annotation

Genes annotated directly (5):
- CBL (Cbl proto-oncogene): involved in, IEA
- LRSAM1 (leucine rich repeat and sterile alpha motif containing 1): involved in, IEA
- IL10RA (interleukin 10 receptor subunit alpha): involved in, IEA
- NEURL3 (neuralized E3 ubiquitin protein ligase 3): involved in, IBA; IEA
- NEURL1B (neuralized E3 ubiquitin protein ligase 1B): involved in, IBA; IEA
